Pathway: putrescine biosynthesis
Species: Saccharomyces cerevisiae
Database: YeastCyc, ConsensusPathDB

Genes (1):
SPE1
